microRNA set: RPP38
Species: Homo sapiens
Database: miEAA, miRTarBase mature

microRNAs (1):
- hsa-let-7b-5p
